PMC9882319-media-18.csv--cervix Up Genes 65
Homo sapiens, Enrichr library Rummagene signatures

Study: PMC9882319
Set type: gene sets mined from supplementary tables of open-access papers
Resource: https://rummagene.com/

Labelled up (53):
ADGRE2, ADGRE5, ANGPTL4, ANPEP, AP1S3, ATP6V0D2, C1QTNF6, CABP4, CCN6, CHST2, COL8A1, COX6B2, CRLF1, CTSH, CUX2, CYP27A1, DKK1, ENC1, ESR1, FER1L6, FKBP10, GASK1B, GPR132, GPX2, GREB1,
HOXA11, HOXB13, HOXB2, HOXB6, HOXB7, HOXB9, HOXD11, HPGD, HYAL1, IGF2, KLHDC7B, LGALS1, LURAP1L, LXN, MELTF, MSX1, NXNL2, PLCB1, PRSS23, RDH10, RGS2, RTP4, SEMA3B, SH3TC1, SHROOM1,
SIX1, STC1, TFF1
